# (1->3)-alpha-glucan biosynthetic process

Organism: Aspergillus nidulans FGSC A4
Source: Gene Ontology annotations
Aspect: biological process
Evidence codes: IBA biological aspect of ancestor; IMP mutant phenotype

The chemical reactions and pathways resulting in the formation of (1->3)-alpha-D-glucans, compounds composed of glucose residues linked by (1->3)-alpha-D-glucosidic bonds.

Genes annotated directly (2):
- ags1 (alpha-1,3-glucan synthase agsB): involved in, IBA | acts upstream of or within, IMP PMID:23365684
- ags2 (alpha-1,3-glucan synthase agsA): involved in, IBA

Identifier: GO:0070596
Synonyms: 1,3-alpha-glucan anabolism; 1,3-alpha-glucan biosynthesis; 1,3-alpha-glucan biosynthetic process; 1,3-alpha-glucan formation; 1,3-alpha-glucan synthesis; alpha-1,3 glucan anabolism
Parent terms: is a alpha-glucan biosynthetic process
Child terms with annotated genes: cell wall (1->3)-alpha-glucan biosynthetic process (2)
